Set: FARP1
Species: Homo sapiens
Database: Harmonizome dataset Pathway Commons Protein-Protein Interactions
Description: FERM, RhoGEF (ARHGEF) and pleckstrin domain protein 1 (chondrocyte-derived). This gene encodes a protein containing a FERM (4.2, exrin, radixin, moesin) domain, a Dbl homology domain, and two pleckstrin homology domains. These domains are found in guanine nucleotide exchange factors and proteins that link the cytoskeleton to the cell membrane. The encoded protein functions in neurons to promote dendritic growth. Alternative splicing results in multiple transcript variants. [provided by RefSeq, Nov 2013] (NCBI Entrez Gene Database, 10160)
Link: http://www.ncbi.nlm.nih.gov/gene/10160
Set type: interacting protein
Association: protein-protein associations from low-throughput or high-throughput protein-protein interaction data
Measurement: association by data aggregation

Genes (383):
RPS26, HNRNPA3, TSR1, PUS7, KHSRP, LIG3, SPATS2L, SF3B1, RFC1, CIRBP, RPS18, SNRPE, IGF2BP2, NSUN2, EPRS1, HNRNPH1, SRP9, RPL17, HNRNPU, TJP1, IGF2BP1, XRCC1, ASF1A, EXOSC2, PRPF6,
POP1, CHCHD1, DNAJC9, TUBA1C, EML4, CCDC86, ABCF1, PLOD1, RPL27A, SRSF6, EIF4A1, DDX5, H3-3A, POLR2C, EIF3C, H4C6, AKAP8, FUBP1, DHX9, SSB, EPB41L5, RPL23A, SMARCC1, FUS, HNRNPL,
RPS6, SNRPD1, SRSF2, RPS28, EMG1, TOP1, RPS25, CAPRIN1, PLK1, CCT4, ELAVL1, BYSL, CDC5L, H1-2, RSL1D1, CCT6A, DUS3L, TRMT112, MSH3, RPP30, SGPL1, APEX1, HNRNPM, ACOT9, YBX1,
EWSR1, USP7, EIF2S3, HMGB2, MOGS, EXOSC5, DBR1, HSPA8, RPS3, SRSF3, SRSF1, RBM10, DDX54, ME2, DDX39B, USP39, CWF19L1, NELFB, PARP2, SYNCRIP, CCDC124, EHHADH, EPB41L2, PEG10, NUDT21,
PRMT1, NOC4L, ZC2HC1A, HNRNPDL, RPS7, CKAP5, RRP12, MYBBP1A, CCT5, DAZAP1, RPS3A, RPL38, POLR3A, PUS1, RPS2, DDX18, SMU1, NME1, SRPRA, IMP3, KARS1, RPL31, SRSF4, FBL, RPS17,
PRPF8, PRPF19, H1-5, RPL35, DDX21, RCC1, PIP4K2A, LRPPRC, EIF4H, SNRPD3, H1-0, GTPBP10, TFAM, SUB1, SNRPC, G3BP1, U2SURP, POLR3C, TCP1, XRCC5, RFC2, SNRPA, NOLC1, CSNK2B, CSDE1,
TOX4, SART1, ZNF787, ADD3, RPS15A, ILF2, NELFCD, ACLY, TAF15, EIF3D, MCM3, RPS23, EIF3A, TSLIG3B, TFB2M, MTREX, SLIRP, EIF4G1, TJP2, ZC3H15, USP10, RTCB, EIF3L, RPS24, TMEM214,
DDX17, NUCLEOLIN, PRKDC, TRMT6, HNRNPA0, HNF4A, MRPS12, RPS10, TRIM28, HSPA9, POLR3B, ESF1, RPS4X, HS2ST1, LRRC59, CLPB, HSDL2, AIMP2, RPS8, GTF2I, RHOB, RPN1, PGD, EIF3F, HKDC1,
RPA3, RPA1, TRMT2A, EXOSC10, SNRNP200, CPSF7, DHX15, GUF1, POLR1C, RBM14, SF3B5, ARRB1, SRP14, NARS1, MCM5, RPL36A, UBC, GTPBP1, DPY30, RBM3, HDLBP, VARS2, FASTKD2, CCT2, HNRNPR,
DDX55, QARS, SSBP1, HNRNPA1, CTCF, RPL24, API5, HNRNPAB, EXOSC7, POLR2B, SCAF4, SND1, RPL3, G3BP2, RPL19, CPSF6, HMGB1, GPKOW, GEMIN5, MPHOSPH10, CCAR1, SRSF9, EXOSC4, SRSF5, TFPI,
CNBP, SNRPB2, RBM39, ILF3, SRSF7, DKC1, IGF2BP3, TSLIG3A, CCDC59, U2AF2, PES1, HNRNPA2B1, MARS1, ZC3HAV1, PRP4K, LARP1, LIN28B, TRMT61A, SERBP1, P4HB, KHDRBS1, DRG1, LYZ, DDX46, CPSF2,
SF3A1, AIMP1, DHX38, HEXIM1, TUBB, NOP9, LRRC47, TSN, ALYREF, XRCC6, SUPV3L1, PPP1R10, DDX1, PABPN1, MRPS23, RARS1, DHRS2, TARDBP, HNRNPK, RTRAF, METTL17, UBAP2L, CNP, RPS13, U2AF1,
LSM14A, RPS12, DDX3X, RNMT, MICU1, SF3A3, RPL23, EIF4B, EIF5B, PARP1, MARCKS, POLR2E, CCT3, KIFC1, MSH2, MPG, ZC3H4, NELFA, POLR3D, HNRNPD, DARS1, MAP4, EXOSC6, PPP1CA, RBM42,
XRN2, PEG3, IARS1, SNRNP70, EFTUD2, SF3B2, EIF2S1, SFPQ, EXOSC9, RPS4Y1, EIF4E, RPL5, POLRMT, DDX6, PECR, IMPDH2, RPS29, FEN1, DHX16, FN1, SF3B3, LUC7L, RPL8, POP5, RHOA,
RPS9, THRAP3, ASPH, RFC4, CCT7, FXR1, AP2A1, RPL22, HNRNPLL, LUC7L2, RPL26, C19orf53, NONO, RPS14, NXF1, IK, EXOSC1, LUC7L3, CPSF1, DDX47, RPS11, PSPC1, SNRPD2, NME2, HEXIM2,
EIF2S2, HMGB3, STRAP, MRPS9, RBMX, NMT1, ABT1, RHOC
